GO term: ribonuclease P complex
Species: Xenopus tropicalis
Database: Gene Ontology annotations
Description: A ribonucleoprotein complex that catalyzes cleavage of the leader sequence of precursor tRNAs (pre-tRNAs), generating the mature 5' end of tRNAs.
Identifier: GO:0030677
Synonyms: RNase P complex
Parent terms: is a endoribonuclease complex; is a ribonucleoprotein complex
Child terms with annotated genes: mitochondrial ribonuclease P complex (1); multimeric ribonuclease P complex (8)
Aspect: cellular component
Evidence codes: IBA biological aspect of ancestor; IEA electronic annotation

Genes annotated directly (4):
- pop4 (POP4 homolog, ribonuclease P/MRP subunit): part of, IEA; IBA
- pop5 (POP5 homolog, ribonuclease P/MRP subunit): part of, IEA
- rpp14 (ribonuclease P/MRP 14kDa subunit): part of, IEA
- rpp40 (ribonuclease P/MRP 40kDa subunit): part of, IEA

Further genes annotated to more specific terms (6):
- nfatc1 (nuclear factor of activated T cells 1)
- pop1 (POP1 homolog, ribonuclease P/MRP subunit)
- pop7 (POP7 homolog, ribonuclease P/MRP subunit)
- prorp (protein only RNase P catalytic subunit)
- rpp21 (ribonuclease P/MRP 21kDa subunit)
- rpp38 (ribonuclease P/MRP 38kDa subunit)
